# KDM3B

Organism: Homo sapiens
Source: miEAA, miRTarBase mature

microRNAs (16):
hsa-miR-519d-5p hsa-miR-3679-3p hsa-miR-6826-3p hsa-miR-935 hsa-miR-515-5p hsa-miR-101-3p hsa-miR-128-3p hsa-miR-519e-5p hsa-miR-93-5p hsa-miR-5695 hsa-miR-186-5p hsa-miR-92a-3p hsa-miR-8070 hsa-miR-877-3p hsa-miR-23a-3p hsa-miR-454-5p
